# hsa-miR-1305

Organism: Homo sapiens
Source: DIANA-TarBase v9

Targets supported by HITS-CLIP (113):
KLHL2, DDX17, PHAX, NFIB, NEO1, PEG3, TGS1, DTNB, FAM13B, PIK3CB, CITED2, PHC2, HMGA2, RAPGEF2, CAPN3, RUNX1T1, EFNB2, CNTN1, PDK3, CPSF7, CTDSPL2, ACACA, DMXL1, UBN2, SMPDL3A,
NIPA1, PPIG, MIDN, NCOR1, SLK, DDX18, TAF4, TOP2B, NEMF, CNNM2, ESYT2, TNPO1, RNF180, EFNA4-EFNA3, GPM6B, AFMID, ZSWIM6, KMT2C, NDNF, DOP1B, KMT2E, ANKS1B, MAP2, TMEM181, SRD5A1,
CELF1, SZT2, ENSG00000258461, HSP90B1, TOR1AIP1, SCFD2, PJA2, BCL11B, SGCB, ARRDC3, RPL18A, EFNA3, UBR3, SYNJ2BP-COX16, TBC1D20, ORC5, OXR1, FDFT1, METTL3, ZNF609, PRDX6, RAB11FIP2, MAP3K1, SCAMP1, NAV1,
POGLUT1, UHRF2, ERAL1, ROBO2, GID8, LIMCH1, PTPN13, CLTC, SMARCA2, EMC8, SP8, FGD4, ASAP1, ADAMTSL1, GULP1, COX16, BCAS3, DSEL, NFATC3, IMMP1L, SLC35F5, ZNF503, ENSG00000263809, DDX6, PALS2,
ARF1, DDX50, PAN3, INO80D, DENND4A, HNRNPF, ADCY5, KRABD2, AFF2, ZMYM2, WEE1, RALGAPB, MNAT1
